# CDK16 (cyclin dependent kinase 16)

Organism: Homo sapiens
Source: KEA3, ARCHS4.coexp library
Content: genes co-expressed with the kinase across public RNA-seq samples

Co-expressed genes (300):
ABL1, ACIN1, ACTN4, ADAM15, ADGRL1, AHCY, AKT1, AKT1S1, ANAPC2, ANKRD52, AP1S1, AP2B1, AP2M1, AP3D1, APH1A, APP, ARF3, ARFGAP1, ARHGAP35, ATAD3A, ATN1, ATP1A1, ATP2A2, ATXN2L, ATXN7L3,
B4GALNT4, B4GALT2, BAG6, BCAR1, BCL9L, BLTP2, BSG, BTBD2, CALM3, CAPN15, CAPNS1, CARM1, CCAR2, CD276, CDC42BPB, CDC42EP1, CENPB, CEP170B, CHERP, CHPF, CIZ1, CLPTM1, CLSTN1, CLUH, CNOT12,
CNOT3, CPSF1, CPSF7, CSNK1E, CTDNEP1, DAB2IP, DAG1, DAPK3, DAZAP1, DBN1, DCTN1, DDB1, DDX54, DGCR2, DHCR24, DUS1L, DVL1, DVL3, E2F1, EEF1A2, EEF2, EIF3B, EIF3C, EIF4G1, EIF4H,
EIF5A, ELK1, EMD, EPHB4, ERF, EXOC7, FAM168B, FBRSL1, FBXL19, FGFRL1, FKBP10, FKBP4, FLII, FOXM1, FSCN1, FUS, GALNT2, GANAB, GCN1, GDI1, GIPC1, GIT1, GNB1, GNB2, GOLGA2P7,
GPC1, GPR107, GPS1, GRINA, GSK3A, GTF3C1, H2AX, HCFC1, HDGF, HDLBP, HIRA, HNRNPAB, HNRNPL, HNRNPUL1, HNRNPUL2-BSCL2, HSF1, HUWE1, HYOU1, ICMT, ILF3, INCENP, INPPL1, INTS1, IRAK1, IRF2BP1,
KDELR1, KDM5C, KHSRP, KIF1C, KIFC1, KLC2, KLHDC3, LAMA5, LARP1, LLGL1, LMNB2, LONP1, LRFN4, LRP3, LRP5, LRRC59, LZTS2, MAP2K2, MAP4, MAST2, MAZ, MBD3, MEGF8, MEN1, MFN2,
MGAT4B, MINK1, MLF2, MLLT1, MOGS, MPRIP, MTA1, MTCH1, MTSS2, MYBBP1A, MYBL2, MYO1C, NACC1, NCAPD2, NCLN, NCOR2, NDST1, NECTIN2, NELFB, NEURL4, NFE2L1, NLGN2, NOC2L, NONO, NT5DC2,
OBSL1, P4HB, PACSIN3, PCNX3, PELP1, PES1, PFKL, PIK3R2, PIP5K1A, PIP5K1C, PKM, PKN3, PLCG1, PLXNA1, PLXNB2, PODXL2, POLD1, POLRMT, POM121, PPFIA3, PPP1R14B, PPP1R26, PPP2R1A, PPP5C, PRKACA,
PRKCSH, PRMT1, PRPF8, PRR12, PRRC2A, PRRC2B, PSMD3, PTMS, PTOV1, PTPA, PTPN23, PTPRF, PTPRS, PTPRU, PYCR1, RAB1B, RABL6, RAD23B, RAI1, RANGAP1, RAVER1, REPIN1, RNF187, RNF40, SBF1,
SCAF1, SCARB1, SCRIB, SCYL1, SDF4, SEC16A, SEC61A1, SELENON, SETD1A, SF3A2, SGTA, SH3GL1, SKI, SLC25A10, SLC27A4, SLC2A4RG, SLC39A7, SLC4A2, SLC6A8, SMARCA4, SMARCB1, SMARCD1, SMG5, SND1, SNRNP70,
SRCAP, SREBF2, SRRM2, SSRP1, STIP1, STK25, STRN4, SUPT6H, SYDE1, SZRD1, TAF6, TAOK2, TBC1D9B, TELO2, THOP1, TKT, TMEM132A, TMEM184B, TMEM259, TNPO2, TOMM20, TOMM40, TRAF7, TRAP1, TRIM28,
TRRAP, TTLL12, U2AF2, UBA1, UBAP2L, UBE2M, UBE2S, UBQLN4, UPF1, USP19, USP5, VARS1, WDR5, WIZ, YBX1, YKT6, ZBTB12, ZC3H7B, ZDHHC8, ZNF358, ZNF512B, ZNF598, ZNF664, ZNF768, ZNF865
